Heart
Homo sapiens, Harmonizome dataset ClinVar Gene-Phenotype Associations 2025

1: A hollow muscular organ of vertebrate animals that by its rhythmic contraction acts as a force pump maintaining the circulation of the blood. 2: A structure in an invertebrate animal functionally analogous to the vertebrate heart. (BRENDA Tissue and Enzyme Source Ontology, BTO_0000562)

Set type: phenotype
Association: gene-phenotype associations by crowd-sourced curation
Measurement: genetic association by literature curation

Genes (10):
PUS3, CDK13, COL2A1, CEP170B, MAPK1, CERS1, MYH6, TAF1, JAG1, TBX5
